Disease: Enterovirus Infections
Species: Homo sapiens
Database: DisGeNET, curated associations
UMLS: C0014378
Class: Disease or Syndrome

Associated genes (6):
- MGAT5 (alpha-1,6-mannosylglycoprotein 6-beta-N-acetylglucosaminyltransferase): score 0.30; CTD; 1 papers
- ST3GAL1 (ST3 beta-galactoside alpha-2,3-sialyltransferase 1): score 0.30; CTD; 1 papers
- ST3GAL4 (ST3 beta-galactoside alpha-2,3-sialyltransferase 4): score 0.30; CTD; 1 papers
- SLC22A4 (solute carrier family 22 member 4): score 0.30; CTD; 1 papers
- COG1 (component of oligomeric golgi complex 1): score 0.30; CTD; 1 papers
- COG5 (component of oligomeric golgi complex 5): score 0.30; CTD; 1 papers
